Phenotype: obese
Species: Mus musculus
Database: Mouse Genome Informatics, Mammalian Phenotype annotations of single-gene genotypes
Description: a status with body weight that is grossly above the average, acceptable or desirable weight, usually due to accumulation of excess fat tissue in the body
Identifier: MP:0001261
Synonyms: obesity
Parent terms: is a increased body weight

Genes whose perturbation gives this phenotype (115):
- Bbs2 (Bardet-Biedl syndrome 2): Bbs2<tm1.1Huss>/Bbs2<tm1.1Huss> PMID:32620959
- Otp (orthopedia homeobox): Otp<M1H>/Otp<+> PMID:29107289; Otp<tm1Asim>/Otp<+> PMID:29107289
- Ankrd26 (ankyrin repeat domain 26): Ankrd26<Gt(XK525)Byg>/Ankrd26<Gt(XK525)Byg> PMID:18162531
- Plekhn1 (pleckstrin homology domain containing N1): Plekhn1<tm1.1Hkon>/Plekhn1<tm1.1Hkon> PMID:27616329
- Bdnf (brain derived neurotrophic factor): Bdnf<tm1Lfr>/Bdnf<+> PMID:12890780
- Neu2 (neuraminidase 2): Neu2<em1Kyp>/Neu2<em1Kyp> PMID:35217678
- Wdtc1 (WD and tetratricopeptide repeats 1): Wdtc1<Gt(RRF015)Byg>/Wdtc1<Gt(RRF015)Byg> PMID:17767906; Wdtc1<Gt(RRF015)Byg>/Wdtc1<+> PMID:17767906
- Ptpn13 (protein tyrosine phosphatase, non-receptor type 13): Ptpn13<tm1Wjh>/Ptpn13<tm1Wjh> PMID:15226483
- Bbs10 (Bardet-Biedl syndrome 10): Bbs10<tm1.2Vmar>/Bbs10<tm1.2Vmar> PMID:26273430
- hlb52: hlb52/?
- Pomc (pro-opiomelanocortin-alpha): Pomc<tm2Ute>/Pomc<tm2Ute> PMID:10470087; Pomc<tm1Sora>/Pomc<tm1Sora> PMID:15070780; Pomc<tm1Low>/Pomc<tm1Low> PMID:12697680
- Lep (leptin): Lep<ob>/Lep<ob> PMID:15201286; Lep<ob>/Lep<ob> PMID:12885755; Lep<ob>/Lep<ob> PMID:12136396; 6 more
- Hlb163: Hlb163/?
- Pyy (peptide YY): Pyy<tm1.1Batt>/Pyy<tm1.1Batt> PMID:16950139
- Cyp19a1 (cytochrome P450, family 19, subfamily a, polypeptide 1): Cyp19a1<tm1Esi>/Cyp19a1<tm1Esi> PMID:15314222; Cyp19a1<tm1Toda>/Cyp19a1<tm1Toda> PMID:12553872
- Pcsk1 (proprotein convertase subtilisin/kexin type 1): Pcsk1<tm1Dfs>/Pcsk1<+> PMID:12145326; Pcsk1<N222D>/Pcsk1<N222D> PMID:16644867; Pcsk1<mpc242H>/Pcsk1<mpc242H> PMID:27534441
- Plscr3 (phospholipid scramblase 3): Plscr3<tm1Sims>/Plscr3<tm1Sims> PMID:15328404
- Mkks (McKusick-Kaufman syndrome): Mkks<tm1Vcs>/Mkks<tm1Vcs> PMID:15772095
- Neil1 (nei endonuclease VIII-like 1 (E. coli)): Neil1<tm1Rsld>/Neil1<tm1Rsld> PMID:16446448; Neil1<tm1Rsld>/Neil1<+> PMID:16446448
- Pex11a (peroxisomal biogenesis factor 11 alpha): Pex11a<tm1Itl>/Pex11a<tm1Itl> PMID:23169785
- Npy5r (neuropeptide Y receptor Y5): Npy5r<tm1Rpa>/Npy5r<tm1Rpa> PMID:9623983; Npy5r<tm1Aka>/Npy5r<tm1Aka> PMID:10698177; Npy5r<tm1Rpa>/Npy5r<tm1Rpa> PMID:14525913
- Acan (aggrecan): Acan<mpc227H>/Acan<mpc227H> PMID:27534441
- Hlb132: Hlb132/?
- Gnas (GNAS complex locus): Gnas<tm4Lsw>/Gnas<+> PMID:15883378; Gnas<tm1Lsw>/Gnas<+> PMID:9671744; Gnas<tm1Gwa>/Gnas<+> PMID:21747923
- Tub (TUB bipartite transcription factor): Tub<tub>/Tub<tub> PMID:8606774; Tub<tub>/Tub<tub>
- Prlh (prolactin releasing hormone): Prlh<tm1Taon>/Prlh<tm1Taon> PMID:19033670; Prlh<tm2Smln>/Prlh<tm2Smln> PMID:25176149
- Hlb80: Hlb80/?
- Mrap2 (melanocortin 2 receptor accessory protein 2): Mrap2<tm1.1Maj>/Mrap2<tm1.1Maj> PMID:23869016
- Lepr (leptin receptor): Lepr<Tg(Mth11)1Aig>/Lepr<Tg(Mth11)1Aig> PMID:10708583; Lepr<tm1.1Rck>/Lepr<tm1.1Rck> PMID:11602618; Lepr<db-1R>/Lepr<db-1R>; 35 more
- Ctf1 (cardiotrophin 1): Ctf1<tm1Msd>/Ctf1<tm1Msd> PMID:21803294
- Nmf15: Nmf15/Nmf15<+>
- Magel2 (MAGE family member L2): Magel2<tm1Stw>/Magel2<tm1Stw> PMID:27436578
- Mc3r (melanocortin 3 receptor): Mc3r<tm1Cone>/Mc3r<tm1Cone> PMID:10965927; Mc3r<tm1Cone>/Mc3r<+> PMID:10965927
- Tyk2 (tyrosine kinase 2): Tyk2<tm1Shmd>/Tyk2<tm1Shmd> PMID:23217260
- Ghr (growth hormone receptor): Ghr<tm1Jjk>/Ghr<tm1Jjk> PMID:16174655
- Ad (adult obesity and diabetes): Ad/Ad PMID:420754; Ad/Ad<+> PMID:420754
- Bbs4 (Bardet-Biedl syndrome 4): Bbs4<tm1Vcs>/Bbs4<tm1Vcs> PMID:15173597; Bbs4<Gt1Nk>/Bbs4<Gt1Nk> PMID:15322545
- Bbs12 (Bardet-Biedl syndrome 12): Bbs12<tm1.1Vmar>/Bbs12<tm1.1Vmar> PMID:22958920
- Brd2 (bromodomain containing 2): Brd2<Gt(RRT234)Byg>/Brd2<+> PMID:19883376
- Hdc (histidine decarboxylase): Hdc<tm1Nagy>/Hdc<tm1Nagy> PMID:12960041
- Ksr2 (kinase suppressor of ras 2): Ksr2<tm1Lex>/Ksr2<tm1Lex> PMID:21127480; Ksr2<tm2.1Lex>/Ksr2<tm2.1Lex> PMID:21127480
- Rai1 (retinoic acid induced 1): Rai1<tm1Jrl>/Rai1<+> PMID:15746153; Rai1<tm1Jrl>/Rai1<+> PMID:20663924
- Hoxc10 (homeobox C10): Hoxc10<tm1Emca>/Hoxc10<tm1Emca> PMID:19623272
- Trappc9 (trafficking protein particle complex 9): Trappc9<tm1a(EUCOMM)Wtsi>/Trappc9<tm1a(EUCOMM)Wtsi> PMID:32877400
- hlb124: hlb124/?
- Ptcd1 (pentatricopeptide repeat domain 1): Ptcd1<tm1(KOMP)Vlcg>/Ptcd1<+> PMID:28835921
- Hlb228: Hlb228/?
- Tlr5 (toll-like receptor 5): Tlr5<tm1Flv>/Tlr5<tm1Flv> PMID:20203013
- Myt1l (myelin transcription factor 1-like): Myt1l<em1Jdd>/Myt1l<+> PMID:34614421; Myt1l<em1Mwer>/Myt1l<+> PMID:35538503
- blb2: blb2/blb2 PMID:12955145
- Ttc8 (tetratricopeptide repeat domain 8): Ttc8<tm1Reed>/Ttc8<tm1Reed> PMID:21646512
- Ppp1r3a (protein phosphatase 1, regulatory subunit 3A): Ppp1r3a<tm1Ptwc>/Ppp1r3a<tm1Ptwc> PMID:12606498
- hlb349A: hlb349A/hlb349A
- Ceacam2 (CEA cell adhesion molecule 2): Ceacam2<tm1Snaj>/Ceacam2<tm1Snaj> PMID:20381490
- Bbs5 (Bardet-Biedl syndrome 5): Bbs5<tm1a(EUCOMM)Wtsi>/Bbs5<tm1a(EUCOMM)Wtsi> PMID:33560420
- Sim1 (single-minded family bHLH transcription factor 1): Sim1<tm1.1Az>/Sim1<+> PMID:14982752; Sim1<Rgsc646>/Sim1<+>
- Stat5b (signal transducer and activator of transcription 5B): Stat5b<tm1Hwd>/Stat5b<tm1Hwd> PMID:9207075
- Alms1 (ALMS1, centrosome and basal body associated): Alms1<Gt(XH152)Byg>/Alms1<Gt(XH152)Byg> PMID:16000322; Alms1<bbb>/Alms1<bbb>; Alms1<tvrm102>/Alms1<tvrm102> PMID:28859131; 1 more
- Nhlh2 (nescient helix loop helix 2): Nhlh2<tm1Irk>/Nhlh2<tm1Irk> PMID:9090387
- Mc4r (melanocortin 4 receptor): Mc4r<I194F>/Mc4r<I194F> PMID:16720677; Mc4r<Y302C>/Mc4r<Y302C> PMID:16720677; Mc4r<tm1Lowl>/Mc4r<tm1Lowl> PMID:16269339; 6 more
- Gnrh1 (gonadotropin releasing hormone 1): Gnrh1<mpc294H>/Gnrh1<mpc294H> PMID:27534441
- Cpe (carboxypeptidase E): Cpe<fat>/Cpe<fat> PMID:2250094; Cpe<tm1Yplo>/Cpe<tm1Yplo> PMID:15358678
- C1qtnf9 (C1q and tumor necrosis factor related protein 9): C1qtnf9<tm1(KOMP)Vlcg>/C1qtnf9<tm1(KOMP)Vlcg> PMID:24473438
- Fshr (follicle stimulating hormone receptor): Fshr<tm1Saco>/Fshr<+> PMID:11089565; Fshr<tm1Saco>/Fshr<tm1Saco> PMID:11089565
- Mecp2 (methyl CpG binding protein 2): Mecp2<tm1.1Jae>/Y PMID:11242118; Mecp2<tm2Bird>/Mecp2<+> PMID:17289941; Mecp2<tm1.1Bird>/Y PMID:18321865; 2 more
- Hlb147: Hlb147/?
- Hlb197: Hlb197/?
- Nmu (neuromedin U): Nmu<tm1Mko>/Nmu<tm1Mko> PMID:15448684
- Amfr (autocrine motility factor receptor): Amfr<Gt(IST12797A11)Tigm>/Amfr<Gt(IST12797A11)Tigm> PMID:25789613
- Cspg4 (chondroitin sulfate proteoglycan 4): Cspg4<tm1Wbst>/Cspg4<tm1Wbst> PMID:22295099
- a (nonagouti): A<vy>/a PMID:17101998; A<y>/A PMID:18172198; A<iy>/A PMID:5798139; 3 more
- Alkbh7 (alkB homolog 7): Alkbh7<tm1.1Klng>/Alkbh7<tm1.1Klng> PMID:23572141
- Esr1 (estrogen receptor 1 (alpha)): Esr1<tm1Ksk>/Esr1<tm1Ksk> PMID:11095962; Esr1<tm1.1Mma>/Esr1<tm1.1Mma> PMID:11593044; Esr1<tm1.1Gust>/Esr1<tm1.1Gust> PMID:22800760
- Wdr11 (WD repeat domain 11): Wdr11<Gt(Ayu21-KBW205)Imeg>/Wdr11<Gt(Ayu21-KBW205)Imeg> PMID:29263200; Wdr11<Gt(Ayu21-KBW205)Imeg>/Wdr11<+> PMID:29263200
- Bbs1 (Bardet-Biedl syndrome 1): Bbs1<Gt1Nk>/Bbs1<Gt1Nk> PMID:15322545; Bbs1<tm1Vcs>/Bbs1<tm1Vcs> PMID:18032602
- Ncoa1 (nuclear receptor coactivator 1): Ncoa1<tm1.1Hkaw>/Ncoa1<tm1.1Hkaw> PMID:15312245
- Adcy3 (adenylate cyclase 3): Adcy3<tm1Drs>/Adcy3<tm1Drs> PMID:19174512
- Angptl6 (angiopoietin-like 6): Angptl6<tm1Yo>/Angptl6<tm1Yo> PMID:15778720
- Terf2ip (telomeric repeat binding factor 2, interacting protein): Terf2ip<tm1.2Tdl>/Terf2ip<tm1.2Tdl> PMID:23791522
- Hlb131: Hlb131/?
- Sqstm1 (sequestosome 1): Sqstm1<tm1Keta>/Sqstm1<tm1Keta> PMID:29555685
- Cep19 (centrosomal protein 19): Cep19<tm1.1Jmgi>/Cep19<tm1.1Jmgi> PMID:24268657; Cep19<tm2.1Jmgi>/Cep19<tm2.1Jmgi> PMID:24268657
- Ppp2r5c (protein phosphatase 2, regulatory subunit B', gamma): Ppp2r5c<Gt(XP0444)Wtsi>/Ppp2r5c<Gt(XP0444)Wtsi> PMID:24425002
- B3gnt5 (UDP-GlcNAc:betaGal beta-1,3-N-acetylglucosaminyltransferase 5): B3gnt5<tm1Big>/B3gnt5<tm1Big> PMID:21087515; B3gnt5<tm1Big>/B3gnt5<+> PMID:21087515; B3gnt5<tm2.1Big>/B3gnt5<tm2.1Big> PMID:21087515; 1 more
- Irs2 (insulin receptor substrate 2): Irs2<tm1Mfw>/Irs2<tm1Mfw> PMID:11014193
- Thra (thyroid hormone receptor alpha): Thra<tm2Ven>/Thra<tm2Ven> PMID:11731613; Thra<tm2Ven>/Thra<+> PMID:11731613
- C2cd5 (C2 calcium-dependent domain containing 5): C2cd5<Gt(IST12020E4)Tigm>/C2cd5<Gt(IST12020E4)Tigm> PMID:29378832
- Hlb81: Hlb81/?
- Rb1 (RB transcriptional corepressor 1): Rb1<tm1Brd>/Rb1<+> PMID:8134105
- Hlb230: Hlb230/?
- Ldlr (low density lipoprotein receptor): Ldlr<tm1Her>/Ldlr<tm1Her> PMID:21690266
- Hlb125: Hlb125/?
- Fen1 (flap structure specific endonuclease 1): Fen1<tm2Klng>/Fen1<tm2Klng> PMID:18559501
- Gm26330 (predicted gene, 26330): Gm26330<em1Liuq>/Gm26330<em1Liuq> PMID:37329887
- Hlb93: Hlb93/?
- Pnliprp1 (pancreatic lipase related protein 1): Pnliprp1<tm1Smoc>/Pnliprp1<tm1Smoc> PMID:21115337
- Ces1g (carboxylesterase 1G): Ces1g<tm1Reli>/Ces1g<tm1Reli> PMID:22806626
- Kdm3a (lysine (K)-specific demethylase 3A): Kdm3a<Gt(YHA186)Byg>/Kdm3a<Gt(YHA186)Byg> PMID:19194461; Kdm3a<tm1.1Yzha>/Kdm3a<tm1.1Yzha> PMID:19194461; Kdm3a<tm1.1Jsak>/Kdm3a<tm1.1Jsak> PMID:19624751
- Bbip1 (BBSome interacting protein 1): Bbip1<tm1.1Gne>/Bbip1<tm1.1Gne> PMID:24316073
- Gpr61 (G protein-coupled receptor 61): Gpr61<tm1Dgen>/Gpr61<tm1Dgen> PMID:21971119
- Crtc1 (CREB regulated transcription coactivator 1): Crtc1<Gt(XK522)Byg>/Crtc1<Gt(XK522)Byg> PMID:18758446
- Aida (axin interactor, dorsalization associated): Aida<tm1.1Scli>/Aida<tm1.1Scli> PMID:29617643
- Zeb1 (zinc finger E-box binding homeobox 1): Zeb1<Tw>/Zeb1<+> PMID:21980308
- Ddi2 (DNA-damage inducible protein 2): Rsc1a1<tm1Koep>/Rsc1a1<tm1Koep> PMID:15601832
- Selenom (selenoprotein M): Selenom<tm1(KOMP)Vlcg>/Selenom<tm1(KOMP)Vlcg> PMID:23880772
- Npy1r (neuropeptide Y receptor Y1): Npy1r<tm1Tped>/Npy1r<tm1Tped> PMID:9623984; Npy1r<tm1Tped>/Npy1r<tm1Tped> PMID:14525913; Npy1r<tm1Aka>/Npy1r<tm1Aka> PMID:10698177
- Hlb181: Hlb181/?
- Lztfl1 (leucine zipper transcription factor-like 1): Lztfl1<tm1e(KOMP)Wtsi>/Lztfl1<tm1e(KOMP)Wtsi> PMID:26216965; Lztfl1<tm1Zpl>/Lztfl1<tm1Zpl> PMID:30423168; Lztfl1<tm1.1Zpl>/Lztfl1<tm1.1Zpl> PMID:30423168; 1 more
- Il6 (interleukin 6): Il6<tm1Kopf>/Il6<tm1Kopf> PMID:14988384
- Hlb199: Hlb199/?
- Bbs7 (Bardet-Biedl syndrome 7): Bbs7<tm1Vcs>/Bbs7<tm1Vcs> PMID:23572516
- Ghrhr (growth hormone releasing hormone receptor): Ghrhr<lit>/Ghrhr<lit> PMID:12537301
- Gpr12 (G-protein coupled receptor 12): Gpr12<tm1Dgen>/Gpr12<tm1Dgen> PMID:16887097
- Brs3 (bombesin-like receptor 3): Brs3<tm1Hoh>/Brs3<tm1Hoh> PMID:9367152
- Hlb44: Hlb44/?
